microRNA set: cerebellar cortex development (GO:0021695)
Species: Homo sapiens
Database: miEAA, GO Annotations indirect mature

microRNAs (69):
hsa-miR-744-5p, hsa-miR-1277-5p, hsa-miR-6816-5p, hsa-miR-335-5p, hsa-miR-192-5p, hsa-miR-675-3p, hsa-miR-4436b-3p, hsa-miR-6879-5p, hsa-miR-7843-5p, hsa-miR-6825-5p, hsa-miR-4677-5p, hsa-miR-215-5p, hsa-miR-6883-5p, hsa-miR-4467, hsa-miR-6785-5p, hsa-miR-4307, hsa-miR-34c-5p, hsa-miR-6735-5p, hsa-miR-663a, hsa-miR-128-2-5p, hsa-miR-3180-3p, hsa-miR-129-5p, hsa-miR-183-5p, hsa-miR-6794-5p, hsa-miR-4697-5p,
hsa-miR-5698, hsa-miR-2277-5p, hsa-miR-4488, hsa-miR-8068, hsa-miR-6775-5p, hsa-miR-297, hsa-miR-6787-5p, hsa-miR-128-1-5p, hsa-miR-4728-5p, hsa-miR-186-5p, hsa-miR-98-5p, hsa-miR-7111-5p, hsa-miR-615-3p, hsa-miR-5090, hsa-miR-4716-3p, hsa-miR-1247-3p, hsa-miR-16-5p, hsa-miR-22-5p, hsa-miR-449a, hsa-miR-3133, hsa-miR-449b-5p, hsa-miR-4723-5p, hsa-miR-2116-5p, hsa-miR-149-3p, hsa-miR-3180,
hsa-miR-1237-5p, hsa-miR-1976, hsa-miR-6781-5p, hsa-miR-4632-5p, hsa-miR-34a-5p, hsa-miR-5693, hsa-miR-6805-5p, hsa-miR-3616-3p, hsa-miR-567, hsa-miR-324-5p, hsa-miR-4523, hsa-miR-6513-3p, hsa-miR-6784-5p, hsa-miR-155-5p, hsa-miR-1908-5p, hsa-miR-3196, hsa-miR-6870-5p, hsa-miR-4255, hsa-miR-3149
